GO term: long-chain fatty acyl-CoA binding
Species: Candida albicans SC5314
Database: Gene Ontology annotations
Description: Binding to a long-chain fatty acyl-CoA, any derivative of coenzyme A in which the sulfhydryl group is in a thioester linkage with a long-chain fatty-acyl group. A long-chain fatty acid has an aliphatic tail containing 13 to 22 carbons.
Identifier: GO:0036042
Synonyms: long-chain fatty acyl-coenyme A binding
Parent terms: is a fatty-acyl-CoA binding
Aspect: molecular function
Evidence codes: IBA biological aspect of ancestor

Genes annotated directly (1):
- ACB1 (long-chain fatty acid transporter): enables, IBA
